mega-corpus-callosum syndrome with cerebellar hypoplasia and cortical malformations
Drosophila melanogaster, Alliance of Genome Resources disease annotations

A syndromic intellectual disability characterized by global developmental delay, impaired intellectual development, and characteristic brain abnormalities that has material basis in heterozygous mutation in the MAST1 gene on chromosome 19p13.13.

Identifier: DOID:0111403
Synonyms: MAST1-RELATED CONDITION; MCCCHCM
Parent terms: is a autosomal dominant disease; is a syndromic intellectual disability
Evidence codes: IEA electronic annotation

Associated genes (1):
- dop (drop out): implicated via orthology, IEA based on MAST1 (Hsa), Mast1 (Mmu)
